Organism: Mus musculus
Source: CellMarker 2.0
Tissue: Embryo
Condition: normal

Marker genes (1):
- Vcan (versican): reported as NG2; experiment (PMID 11668599)

Cell type: Mural cell, Embryo
Papers: NG2 proteoglycan is expressed exclusively by mural cells during vascular morphogenesis. Developmental dynamics : an official publication of the American Association of 2001 (PMID 11668599)
